Organism: Homo sapiens
Source: ChEA3 tissue library, osteoblast
Content: genes co-expressed with the factor in samples of this tissue

Co-expressed genes (300):
NBEAL1, ATXN2, HELZ, UBE4B, VWA8, PUM1, CRIM1, TJP1, LONP2, VGLL3, SNX18, RYK, XPR1, TMCC1, BIVM-ERCC5, MAGI1, MLLT10, MBNL2, CDC42EP3, PCDHGB4, MAML2, KMT2E, PRR14L, NCOR1, TYW1,
CITED2, RP11-244H3.4, AMOTL2, ASH1L, LRCH3, ATP5PDP4, ZRANB1, DDX6, FAM193A, AAK1, BPTF, BRAF, RBMS3, CLASP1, CTB-75G16.1, RC3H1, FAM114A1, C1orf198, PRKCI, AL109923.1, ZNF423, CHD2, FDX1P1, GPR135, HECTD4,
PBLD, MAP7D3, SNTB2, ZC3H11A, LMTK2, TRAPPC9, WWC3, GARRE1, GAPDHP70, KMT2C, ZNF281, LPP, PPP1R12B, HNRNPA1P14, SLC9A7P1, MIDEAS, RP11-274B21.1, ATXN1, PPP1R13B, ARHGEF17, DCAF5, CDK13, SYNPO2, ATXN7, GOPC,
RHOBTB1, ZNF587, MID2, CALM2P2, PHC3, GOLGA3, MBD5, ARHGEF34P, RNASET2, SCUBE3, CNOT4, LMOD1, HERPUD2, PHF8, OSBPL9, RP11-1012A1.4, BBX, ARB2A, KANSL1, ZNF91, UBE2Q2P1, USF3, LMO7, MAVS, PMS2CL,
TTC28, PFN1P2, LIX1L, FNDC3B, ZNF160, TUT7, ZMYM4, RP11-504P24.3, DIDO1, CPD, TIGD2, UBN2, MON2, SARM1, KCTD18, ZKSCAN1, DOP1A, PRR16, TINAGL1, UBE4A, RPL36AP15, SPTLC1P1, NCKAP5, AASS, ACTG1P14,
ZNF234, DENND4A, RP11-713H12.1, TAF1, ZNF236, PPP2R3A, HMGN2P38, RSPRY1, SYDE2, KLHL36, RANBP2, RALGAPA2, DNAJC16, TIGD6, RNF217, NBPF2P, BCLAF3, RP3-437C15.1, CUL4B, PLN, NF1, HMGN2P3, ASNSP4, HMGN2P23, RP11-481E4.1,
CTNND1, VPS13B, SCAF8, KPNA6, AKAP9, RPS26P34, CKS1BP3, PIAS1, CTIF, AC243587.1, HMGN2P5, HUWE1, NACA4P, SS18, BRD10, OMA1, SNRPFP1, UBXN2B, MAP3K4, SLC49A4, MARCKS, RWDD4P2, TRAF6, NACC2, EEA1,
YTHDF3, PPP1R14BP3, EXOC6B, SNX19, RP11-51F16.8, SLC16A7, TBX18, TCEA1P2, INVS, MYO1E, TTC3, RP11-402P6.12, RP11-436H11.1, YEATS2, RP11-681N23.1, TNRC18, FOXK1, AC079922.2, EPS15, PABPC1P11, NXPH3, R3HDM2, CARMIL1, DGKH, EEF1A1P16,
UBR2, LCA5, DTD2, LINC01347, VPS13D, ZNF800, MARCHF8, RPL36AP39, RP11-761N21.2, FCHSD2, KDM5B, EFCAB14, GS1-184P14.2, MTND2P9, EBF1, CICP14, MTND4P23, THBS1, MIA3, TCF4, DCUN1D3, RAB2B, SOS1, EEF1A1P5, MBD2,
TNRC6A, DENND11, MTRNR2L7, ZKSCAN8, CTB-63M22.1, RPL18AP3, USP9X, DSTYK, RIC1, RPS4XP20, CHD8, TRAPPC11, ZDHHC7, LRP2BP, SNX30, ANKRD17, ARNT, ZBTB1, PPP1R12A, USP42, ATP5MGP2, CTD-3074O7.11, FBXL20, STAT3, RSF1,
MBNL1, INO80D, IRAG1, TUT4, PMS2P3, RPL3P4, RP1-317E23.6, ITSN2, GPBP1L1, OSBPL2, CTC-512J14.7, NLGN1, EVX1, RP11-212D19.4, SKINT1L, KIDINS220, UBR5, HECTD1, ANKIB1, SNX25, AC009302.2, ZNF329, FBXO3, CUX1, KLHL27,
IL13RA1, VSIR, EHBP1, RPS4XP3, DZIP1L, GIT2, PCDH18, ECPAS, RP11-619A10.1, RP11-261C10.7, TXLNA, ETFDH, CTD-2342I9.1, RIPK1, AC104843.3, PTEN, TBL1XR1, FZD4, PATJ, GCNT1, SNRK, ZNF708, WDR7, KIF13A, ITGB1P1

Transcription factor: ARID5B (AT-rich interaction domain 5B)
